Organism: Homo sapiens
Source: Harmonizome dataset GO Cellular Component Annotations 2015
Set type: cellular component

Genes (137):
DAP3, DDX3X, EIF2D, FXR2, IMP3, KGD4, MCTS1, MPV17L2, MRPL1, MRPL10, MRPL12, MRPL13, MRPL15, MRPL16, MRPL17, MRPL22, MRPL23, MRPL27, MRPL3, MRPL32, MRPL33, MRPL36, MRPL41, MRPL42, MRPL47,
MRPL49, MRPL51, MRPL52, MRPL55, MRPL58, MRPS11, MRPS12, MRPS14, MRPS15, MRPS16, MRPS17, MRPS18A, MRPS18B, MRPS18C, MRPS2, MRPS21, MRPS22, MRPS24, MRPS26, MRPS28, MRPS31, MRPS33, MRPS35, MRPS5, MRPS6,
MRPS7, MRPS9, MTERF4, NSUN4, RACK1, RBM3, RPL10, RPL10A, RPL10L, RPL11, RPL12, RPL13, RPL13A, RPL14, RPL15, RPL18, RPL18A, RPL19, RPL21, RPL22, RPL23, RPL23A, RPL24, RPL26, RPL26L1,
RPL27, RPL27A, RPL28, RPL29, RPL3, RPL30, RPL31, RPL32, RPL34, RPL35, RPL35A, RPL36, RPL36A, RPL36AL, RPL37, RPL37A, RPL38, RPL39, RPL39L, RPL3L, RPL4, RPL41, RPL5, RPL6, RPL7,
RPL7A, RPL8, RPL9, RPLP0, RPLP1, RPLP2, RPS10, RPS11, RPS12, RPS13, RPS14, RPS15, RPS15A, RPS16, RPS17, RPS18, RPS19, RPS2, RPS20, RPS21, RPS23, RPS24, RPS25, RPS27, RPS27A,
RPS28, RPS29, RPS3, RPS3A, RPS4X, RPS4Y1, RPS5, RPS6, RPS7, RPS8, RPS9, RPSA

Gene list: ribosomal subunit
Either of the two subunits of a ribosome: the ribosomal large subunit or the ribosomal small subunit. (Gene Ontology, GO_0044391)
Link: http://amigo.geneontology.org/amigo/term/GO:0044391
